Structure: pancreatic islet core
Species: Mus musculus
Database: Alliance of Genome Resources curated wild-type expression
Identifier: EMAPA:35653
Parent terms: part of islets of Langerhans
Aspect: anatomical structure

Genes expressed here (6):
- Adam17 (a disintegrin and metallopeptidase domain 17): (TS27, immunohistochemistry) PMID:15739225
- Adam10 (a disintegrin and metallopeptidase domain 10): (TS27, immunohistochemistry) PMID:15739225
- Ins1 (insulin I): (TS28, immunohistochemistry) PMID:18192873; (TS28, immunohistochemistry) PMID:16000322
- Ins2 (insulin II): (TS28, immunohistochemistry) PMID:18192873; (TS28, immunohistochemistry) PMID:16000322
- Pdx1 (pancreatic and duodenal homeobox 1): (TS28, immunohistochemistry) PMID:7901001
- Adam9 (ADAM metallopeptidase domain 9): (TS27, immunohistochemistry) PMID:15739225
